Integrin alpha-L (ITGAL)
Therapeutic Target Database, successful target

Gene: ITGAL
Synonyms: Lymphocyte Function-associated Antigen-1; Leukocyte function-associated molecule 1 alpha chain; Leukocyte function associated molecule 1, alpha chain; Leukocyte adhesion glycoprotein LFA-1 alpha chain; LFA-1A; LFA-1; CD11a; CD11 antigen-like family member A
Class: Integrin
Function: Integrin ITGAL/ITGB2 is a receptor for F11R. Integin ITGAL/ITGB2 is a receptor for the secreted form of ubiquitin-like protein ISG15; the interaction is mediated by ITGAL. Involved in a variety of immune phenomena including leukocyte-endothelial cell interaction, cytotoxic T-cell mediated killing, and antibody dependent killing by granulocytes and monocytes. Contributes to natural killer cell cytotoxicity. Involved in leukocyte adhesion and transmigration of leukocytes including T-cells and neutrophils. Required for generation of common lymphoid progenitor cells in bone marrow, indicating a role in lymphopoiesis. Integrin ITGAL/ITGB2 in association with ICAM3, contributes to apoptotic neutrophil phagocytosis by macrophages. Integrin ITGAL/ITGB2 is a receptor for ICAM1, ICAM2, ICAM3 and ICAM4.

Drugs by highest clinical status
Approved: Efalizumab; lifitegrast (modulator)
Discontinued in Phase 2: IC-747 (antagonist); BMS-587101 (inhibitor)
Preclinical: Cytolin
Investigative: Leukotoxin (modulator); LFA703 (inhibitor); A-286982 (inhibitor)
